# histidinemia

Organism: Mus musculus
Source: Alliance of Genome Resources disease annotations
Evidence codes: IEA electronic annotation

A histidine metabolism disease characterized by a deficiency of the enzyme histidase.

Associated genes (1):
- Hal (histidine ammonia lyase): implicated via orthology, IEA based on HAL (Hsa)

Identifier: DOID:0060168
Synonyms: deficiency in histidase; HAL deficiency; HIS DEFICIENCY; Histidase deficiency; histidine ammonia-lyase deficiency; histidinuria
Parent terms: is a histidine metabolism disease
